Chlamydia pneumoniae: curated Gene Ontology annotations
Source: UniProt-GOA
Evidence codes: EXP inferred from experiment; IDA direct assay; IPI physical interaction; ISS sequence or structural similarity

cell surface (cellular component, GO:0009986)
- ompA (Major outer membrane porin): located in, IDA PMID:18310329
- groEL1 (Chaperonin GroEL 1): located in, IDA PMID:18310329
- artJ (Probable ABC transporter arginine-binding protein ArtJ): located in, EXP PMID:15629361

cytoplasm (cellular component, GO:0005737)
- aroB (3-dehydroquinate synthase): located in, ISS
- dnaN (Beta sliding clamp): located in, ISS

extracellular region (cellular component, GO:0005576)
- artJ: located in, EXP PMID:15629361

outer membrane-bounded periplasmic space (cellular component, GO:0030288)
- htrA (Probable periplasmic serine endoprotease DegP-like): located in, ISS

periplasmic space (cellular component, GO:0042597)
- ytgA (Metal-binding protein YtgA): located in, ISS
- CP_0211 (Putative metal-binding protein CP_0211): located in, ISS
- tolB (Protein TolB homolog): located in, ISS

plasma membrane (cellular component, GO:0005886)
- apbE (FAD:protein FMN transferase): located in, ISS
- yajC (Sec translocon accessory complex subunit YajC): located in, ISS
- murJ (Probable lipid II flippase MurJ): located in, ISS
- lpxG (UDP-2,3-diacylglucosamine pyrophosphatase LpxG): located in, ISS

symbiont-containing vacuole (cellular component, GO:0020003)
- ompB (Outer membrane protein B): located in, IDA (part of epithelial cell) PMID:18310329
- rpsA (Small ribosomal subunit protein bS1): located in, IDA (part of epithelial cell) PMID:18310329
- ompA: located in, IDA (part of epithelial cell) PMID:18310329
- groEL1: located in, IDA (part of epithelial cell) PMID:18310329
- dnaK (Chaperone protein DnaK): located in, IDA (part of epithelial cell) PMID:18310329

3-dehydroquinate dehydratase activity (molecular function, GO:0003855)
- aroE (Shikimate biosynthesis protein AroDE): enables, ISS

3-dehydroquinate synthase activity (molecular function, GO:0003856)
- aroB: enables, ISS

NAD binding (molecular function, GO:0051287)
- gap (Glyceraldehyde-3-phosphate dehydrogenase): enables, ISS

NADP binding (molecular function, GO:0050661)
- aroE: enables, ISS

flavin transferase activity (molecular function, GO:7770036)
- apbE: enables, ISS

glyceraldehyde-3-phosphate dehydrogenase (NAD+) (phosphorylating) activity (molecular function, GO:0004365)
- gap: enables, ISS

glycine-tRNA ligase activity (molecular function, GO:0004820)
- glyQS (Glycine--tRNA ligase): enables, ISS

phosphatidate cytidylyltransferase activity (molecular function, GO:0004605)
- cdsA (Phosphatidate cytidylyltransferase): enables, ISS

phosphoenolpyruvate-protein phosphotransferase activity (molecular function, GO:0008965)
- ptsI (Phosphoenolpyruvate-protein phosphotransferase): enables, ISS

protein binding (molecular function, GO:0005515)
- CPn0706 Homolog (Type III secretion T3S chaperone): enables, IPI with UniProtKB:Q9Z7J8 PMID:18708502
- lcrE (Low calcium response E): enables, IPI with UniProtKB:Q9Z7J8 PMID:18708502; enables, IPI with UniProtKB:Q9Z6N8 PMID:21571996
- lcrH_2 (Putative type III secretion low calcium response chaperone LcrH/SycD): enables, IPI with UniProtKB:Q9Z8L4 PMID:21571996

protein dimerization activity (molecular function, GO:0046983)
- glyQS: enables, ISS

serine-type endopeptidase activity (molecular function, GO:0004252)
- htrA: enables, ISS

shikimate 3-dehydrogenase (NADP+) activity (molecular function, GO:0004764)
- aroE: enables, ISS

transaldolase activity (molecular function, GO:0004801)
- tal (Transaldolase): enables, ISS

adhesion of symbiont to host cell (biological process, GO:0044650)
- groEL1: NOT involved in, IDA PMID:18310329

chorismate biosynthetic process (biological process, GO:0009423)
- aroE: involved in, ISS

negative regulation of DNA-templated transcription (biological process, GO:0045892)
- argR (Arginine repressor): involved in, IDA PMID:16428395

positive regulation of non-canonical NF-kappaB signal transduction (biological process, GO:1901224)
- groEL1: involved in, IDA (occurs in endothelial cell of umbilical vein) PMID:18310329

regulation of entry of bacterium into host cell (biological process, GO:2000535)
- groEL1: involved in, IDA (occurs in epithelial cell) PMID:18310329

shikimate metabolic process (biological process, GO:0019632)
- aroE: involved in, ISS
